microRNA set: Adenocarcinoma, Colon
Species: Homo sapiens
Database: miEAA, HMDD precursor

microRNAs (16):
- hsa-mir-107
- hsa-mir-1268a
- hsa-mir-1275
- hsa-mir-143
- hsa-mir-145
- hsa-mir-18a
- hsa-mir-192
- hsa-mir-193a
- hsa-mir-203a
- hsa-mir-21
- hsa-mir-223
- hsa-mir-31
- hsa-mir-320a
- hsa-mir-370
- hsa-mir-663a
- hsa-mir-96
